# regulation of atrial cardiac muscle cell membrane repolarization

Organism: Mus musculus
Source: Gene Ontology annotations
Aspect: biological process
Evidence codes: IEA electronic annotation; IMP mutant phenotype; ISO sequence orthology

Any process that modulates the establishment or extent of a membrane potential in the polarizing direction towards the resting potential in an atrial cardiomyocyte.

Genes annotated directly (1):
- Cacna1d (calcium channel, voltage-dependent, L type, alpha 1D subunit): involved in, IMP PMID:17110593

Genes annotated directly: involved in, IEA; ISO (5):
- Kcna5 (potassium voltage-gated channel, shaker-related subfamily, member 5)
- Kcne5 (potassium voltage-gated channel subfamily E regulatory subunit 5)
- Kcnq1 (potassium voltage-gated channel, subfamily Q, member 1)
- Nppa (natriuretic peptide type A)
- Scn5a (sodium channel, voltage-gated, type V, alpha)

Further genes annotated to more specific terms (1):
Flna

Identifier: GO:0060372
Synonyms: regulation of atrial cardiac muscle cell repolarization; regulation of atrial cardiomyocyte membrane repolarization
Parent terms: is a regulation of cardiac muscle cell membrane repolarization
Regulates: regulates atrial cardiac muscle cell membrane repolarization
Child terms with annotated genes: regulation of membrane repolarization during atrial cardiac muscle cell action potential (1)
